Organism: Mus musculus
Source: Alliance of Genome Resources disease annotations
Evidence codes: IEA electronic annotation

Associated genes (1):
- Cat (catalase): marker via orthology, IEA based on CAT (Hsa)

Disease: scabies
A mite infestation that is a contagious ectoparasite skin infection caused by human itch mite Sarcoptes scabiei type hominis, which burrows into the upper layer of the skin but never below the stratum corneum causing severe itching and a rash found on the hands, folds of the wrist, elbow or knee, penis, breast, and shoulder blades.
Identifier: DOID:8295
Synonyms: infestation by Sarcoptes scabiei; infestation by Sarcoptes scabiei var hominis; sarcoptic itch; Sarcoptic Mange
Parent terms: is a mite infestation; is a Parasitic Skin Diseases
